Thermostichus vulcanus: curated Gene Ontology annotations
Source: UniProt-GOA
Evidence codes: EXP inferred from experiment; IPI physical interaction; ISS sequence or structural similarity

cytoplasm (cellular component, GO:0005737)
- hemN (Oxygen-independent coproporphyrinogen III oxidase): located in, ISS

plasma membrane-derived thylakoid membrane (cellular component, GO:0031676)
- psbM (Photosystem II reaction center protein M): located in, EXP PMID:23426624; located in, EXP PMID:21499260; located in, EXP PMID:19433803
- psbO (Photosystem II extrinsic protein O): located in, EXP PMID:19433803; located in, EXP PMID:21499260; located in, EXP PMID:23426624
- psbU (Photosystem II extrinsic protein U): located in, EXP PMID:19433803; located in, EXP PMID:21499260; located in, EXP PMID:23426624
- psbA (Photosystem II protein D1): located in, EXP PMID:21499260; located in, EXP PMID:23426624; located in, EXP PMID:12518057
- psbL (Photosystem II reaction center protein L): located in, EXP PMID:23426624; located in, EXP PMID:21499260; located in, EXP PMID:19433803
- psb30 (Photosystem II reaction center protein Psb30): located in, EXP PMID:23426624; located in, EXP PMID:19433803; located in, EXP PMID:21499260
- psbJ (Photosystem II reaction center protein J): located in, EXP PMID:19433803; located in, EXP PMID:23426624; located in, EXP PMID:21499260
- psbC (Photosystem II CP43 reaction center protein): located in, EXP PMID:21499260; located in, EXP PMID:12518057; located in, EXP PMID:23426624
- psbX (Photosystem II reaction center protein X): located in, EXP PMID:21499260; located in, EXP PMID:12518057; located in, EXP PMID:23426624
- psbK (Photosystem II reaction center protein K): located in, EXP PMID:2493396; located in, EXP PMID:21499260; located in, EXP PMID:12518057
- psbF (Cytochrome b559 subunit beta): located in, EXP PMID:12518057; located in, EXP PMID:19433803; located in, EXP PMID:23426624
- psbH (Photosystem II reaction center protein H): located in, EXP PMID:23426624; located in, EXP PMID:19433803; located in, EXP PMID:21499260
- psbY (Photosystem II reaction center protein Y): located in, EXP PMID:23426624
- psbZ (Photosystem II reaction center protein Z): located in, EXP PMID:21499260; located in, EXP PMID:12518057; located in, EXP PMID:19433803
- psbT (Photosystem II reaction center protein T): located in, EXP PMID:19433803; located in, EXP PMID:21499260; located in, EXP PMID:23426624
- psbV (Photosystem II extrinsic protein V): located in, EXP PMID:12518057; located in, EXP PMID:19433803; located in, EXP PMID:23426624
- psbI (Photosystem II reaction center protein I): located in, EXP PMID:19433803; located in, EXP PMID:21499260; located in, EXP PMID:23426624
- psbB (Photosystem II CP47 reaction center protein): located in, EXP PMID:19433803; located in, EXP PMID:12518057; located in, EXP PMID:21499260
- psbD (Photosystem II D2 protein): located in, EXP PMID:12518057; located in, EXP PMID:19433803; located in, EXP PMID:21499260
- psbE (Cytochrome b559 subunit alpha): located in, EXP PMID:21499260; located in, EXP PMID:23426624; located in, EXP PMID:12518057

4 iron, 4 sulfur cluster binding (molecular function, GO:0051539)
- hemN: enables, ISS

coproporphyrinogen dehydrogenase activity (molecular function, GO:0051989)
- hemN: enables, ISS

identical protein binding (molecular function, GO:0042802)
- kaiC (Circadian clock oscillator protein KaiC): enables, IPI with UniProtKB:Q6L8J9 PMID:16628225

protein binding (molecular function, GO:0005515)
- kaiC: enables, IPI with UniProtKB:Q6L8K1 PMID:16628225
- kaiA (Circadian clock oscillator protein KaiA): enables, IPI with UniProtKB:Q6L8J9 PMID:16628225

heme biosynthetic process (biological process, GO:0006783)
- hemN: involved in, ISS
